Organism: Mus musculus
Source: Alliance of Genome Resources disease annotations
Evidence codes: IEA electronic annotation

Associated genes (1):
- Drc1 (dynein regulatory complex subunit 1): implicated via orthology, IEA based on DRC1 (Hsa)

Disease: spermatogenic failure 80
A spermatogenic failure characterized by multiple morphologic abnormalities of the sperm flagella, resulting in reduced or absent progressive sperm motility, that has material basis in homozygous mutation in the DRC1 gene on chromosome 2p23.3.
Identifier: DOID:0070579
Synonyms: SPGF80
Parent terms: is a autosomal recessive disease; is a spermatogenic failure
